Set: BLOOD TRACE ELEMENT (SE LEVELS)
Species: Homo sapiens
Database: Enrichr library GWAS Catalog 2025
Set type: genes mapped to variants associated with a trait
Resource: https://www.ebi.ac.uk/gwas

Genes (13):
- BIRC5 (baculoviral IAP repeat containing 5)
- CBS (cystathionine beta-synthase)
- TTYH1 (tweety family member 1)
- KCNV2 (potassium voltage-gated channel modifier subfamily V member 2)
- SOCS3 (suppressor of cytokine signaling 3)
- DHRS7B (dehydrogenase/reductase 7B)
- MED25 (mediator complex subunit 25)
- CITED2 (Cbp/p300 interacting transactivator with ED-rich tail 2)
- BHMT (betaine--homocysteine S-methyltransferase)
- PUM3 (pumilio RNA binding family member 3)
- MREG (melanoregulin)
- BHMT2 (betaine--homocysteine S-methyltransferase 2)
- DMGDH (dimethylglycine dehydrogenase)
